# type II pneumocyte differentiation

Organism: Mus musculus
Source: Gene Ontology annotations
Aspect: biological process
Evidence codes: IDA direct assay; IGI genetic interaction; IMP mutant phenotype

The process in which a relatively unspecialized cell acquires specialized features of a type II pneumocyte. A type II pneumocyte is a surfactant secreting cell that contains abundant cytoplasm containing numerous lipid-rich multilamellar bodies.

Genes annotated directly (8):
- Aimp2 (aminoacyl tRNA synthetase complex-interacting multifunctional protein 2): acts upstream of or within, IMP (occurs in lung alveolus; results in acquisition of features of pulmonary alveolar type 2 cell) PMID:12819782
- Fgf10 (fibroblast growth factor 10): acts upstream of or within, IDA (occurs in left lung epithelium; results in acquisition of features of pulmonary alveolar epithelial cell) PMID:15531758; IDA (occurs in right lung epithelium; results in acquisition of features of pulmonary alveolar epithelial cell) PMID:15531758
- Fndc3b (fibronectin type III domain containing 3B): acts upstream of or within, IMP PMID:21704616
- Gata6 (GATA binding protein 6): acts upstream of or within, IGI with Nkx2-1 (occurs in lung; results in acquisition of features of pulmonary alveolar epithelial cell) PMID:17164424
- Igf1 (insulin-like growth factor 1): acts upstream of or within, IMP (results in acquisition of features of pulmonary alveolar epithelial cell) PMID:16691571
- Nfib (nuclear factor I/B): involved in, IMP PMID:21513708
- Nkx2-1 (NK2 homeobox 1): acts upstream of or within, IGI with Gata6 (occurs in lung; results in acquisition of features of pulmonary alveolar epithelial cell) PMID:17164424
- Rbbp9 (retinoblastoma binding protein 9, serine hydrolase): acts upstream of or within, IDA PMID:32484881

Identifier: GO:0060510
Synonyms: great alveolar cell differentiation
Parent terms: is a columnar/cuboidal epithelial cell differentiation; is a lung epithelial cell differentiation
